Organism: Homo sapiens
Source: Harmonizome dataset HMDB Metabolites of Enzymes
Set type: metabolite
Association: protein-metabolite associations by manual literature curation
Measurement: association by literature curation

Genes (34):
- APOA1 (apolipoprotein A1)
- APOA4 (apolipoprotein A4)
- APOA5 (apolipoprotein A5)
- APOB (apolipoprotein B)
- APOC3 (apolipoprotein C3)
- APOE (apolipoprotein E)
- CD36 (CD36 molecule (CD36 blood group))
- CEL (carboxyl ester lipase)
- CES1 (carboxylesterase 1)
- CETP (cholesteryl ester transfer protein)
- CPT1A (carnitine palmitoyltransferase 1A)
- CPT1B (carnitine palmitoyltransferase 1B)
- CPT2 (carnitine palmitoyltransferase 2)
- DGAT1 (diacylglycerol O-acyltransferase 1)
- DGAT2 (diacylglycerol O-acyltransferase 2)
- LIPA (lipase A, lysosomal acid type)
- LIPC (lipase C, hepatic type)
- LIPE (lipase E, hormone sensitive type)
- LIPF (lipase F, gastric type)
- LIPG (lipase G, endothelial type)
- LPL (lipoprotein lipase)
- MGLL (monoglyceride lipase)
- MOGAT1 (monoacylglycerol O-acyltransferase 1)
- MOGAT2 (monoacylglycerol O-acyltransferase 2)
- MOGAT3 (monoacylglycerol O-acyltransferase 3)
- MTTP (microsomal triglyceride transfer protein)
- P4HB (prolyl 4-hydroxylase subunit beta)
- PLB1 (phospholipase B1)
- PNLIP (pancreatic lipase)
- PNLIPRP1 (pancreatic lipase related protein 1)
- PNLIPRP2 (pancreatic lipase related protein 2 (gene/pseudogene))
- PNPLA3 (patatin like domain 3, 1-acylglycerol-3-phosphate O-acyltransferase)
- PNPLA4 (patatin like domain 4, phospholipase and triacylglycerol lipase)
- SLC27A1 (solute carrier family 27 member 1)

Gene list: TG(20:2n6/16:1(9Z)/22:5(4Z,7Z,10Z,13Z,16Z))
Link: http://www.hmdb.ca/metabolites/HMDB53373
